Tongue Neoplasms
Homo sapiens, Harmonizome dataset CTD Gene-Disease Associations

Link: http://ctdbase.org/detail.go?type=disease&acc=MESH:D014062
Set type: disease
Association: gene-disease associations by manual literature curation
Measurement: association by literature curation

Genes (35):
- HRAS (HRas proto-oncogene, GTPase)
- TP53 (tumor protein p53)
- HSPB1 (heat shock protein family B (small) member 1)
- KRT14 (keratin 14)
- AQP3 (aquaporin 3 (Gill blood group))
- PTGS2 (prostaglandin-endoperoxide synthase 2)
- TERC (telomerase RNA component)
- SOD2 (superoxide dismutase 2)
- CRYAB (crystallin alpha B)
- MIR222 (microRNA 222)
- TYMS (thymidylate synthetase)
- H2AX (H2A.X variant histone)
- CRYZ (crystallin zeta)
- MMP3 (matrix metallopeptidase 3)
- WEE1 (WEE1 G2 checkpoint kinase)
- BUB1 (BUB1 mitotic checkpoint serine/threonine kinase)
- CDKN2C (cyclin dependent kinase inhibitor 2C)
- CCND1 (cyclin D1)
- CCNE2 (cyclin E2)
- CCNA2 (cyclin A2)
- CDK5R1 (cyclin dependent kinase 5 regulatory subunit 1)
- NANOG (Nanog homeobox)
- NASP (nuclear autoantigenic sperm protein)
- AGR2 (anterior gradient 2, protein disulphide isomerase family member)
- DCK (deoxycytidine kinase)
- RRM2 (ribonucleotide reductase regulatory subunit M2)
- IRF9 (interferon regulatory factor 9)
- BRCA1 (BRCA1 DNA repair associated)
- TMEM9B (TMEM9 domain family member B)
- CTSH (cathepsin H)
- SP1 (Sp1 transcription factor)
- FOXA2 (forkhead box A2)
- EFNB2 (ephrin B2)
- PMAIP1 (phorbol-12-myristate-13-acetate-induced protein 1)
- DDIT4 (DNA damage inducible transcript 4)
